# Mitochondrial encephalomyopathy lactic acidosis and stroke-like episodes

Organism: Homo sapiens
Source: Enrichr library Rare Diseases GeneRIF Gene Lists
Set type: genes associated with a disease
Resource: https://www.ncbi.nlm.nih.gov/gene/about-generif

Genes (23):
- MT-TA (mitochondrially encoded tRNA alanine)
- TNFRSF1A (TNF receptor superfamily member 1A)
- P2RX2 (purinergic receptor P2X 2)
- GFM2 (GTP dependent ribosome recycling factor mitochondrial GFM2)
- TUFM (Tu translation elongation factor, mitochondrial)
- MT-CO3 (mitochondrially encoded cytochrome c oxidase III)
- MT-TS1 (mitochondrially encoded tRNA serine 1 (UCN))
- MT-TL1 (mitochondrially encoded tRNA leucine 1 (UUA/G))
- NDUFV3 (NADH:ubiquinone oxidoreductase subunit V3)
- MT-ATP6 (mitochondrially encoded ATP synthase 6)
- MT-CO2 (mitochondrially encoded cytochrome c oxidase II)
- FH (fumarate hydratase)
- POLG (DNA polymerase gamma, catalytic subunit)
- MT-ND4 (mitochondrially encoded NADH dehydrogenase 4)
- MT-ND1 (mitochondrially encoded NADH dehydrogenase 1)
- CALB1 (calbindin 1)
- MT-ND3 (mitochondrially encoded NADH dehydrogenase 3)
- MT-ND5 (mitochondrially encoded NADH dehydrogenase 5)
- MRM2 (mitochondrial rRNA methyltransferase 2)
- MT-ATP8 (mitochondrially encoded ATP synthase 8)
- TNFRSF1B (TNF receptor superfamily member 1B)
- MT-TK (mitochondrially encoded tRNA lysine)
- TNF (tumor necrosis factor)
